Gene list: PMC2713330__F1
Species: Homo sapiens
Database: Harmonizome dataset PFOCR Pathway Figure Associations 2024
Description: Innate Immunity in the Lungs (Pathway Figure Optical Character Recognition, )
Study: PMC2713330
Link: https://pfocr.wikipathways.org/figures/PMC2713330__F1.html
Set type: pathway
Association: protein-pathway associations extracted from figures in published literature
Measurement: association by literature curation

Genes (18):
- CD14 (CD14 molecule)
- IL1B (interleukin 1 beta)
- IRAK1 (interleukin 1 receptor associated kinase 1)
- IRAK4 (interleukin 1 receptor associated kinase 4)
- IRF3 (interferon regulatory factor 3)
- MYD88 (MYD88 innate immune signal transduction adaptor)
- TAB1 (TGF-beta activated kinase 1 (MAP3K7) binding protein 1)
- TAB2 (TGF-beta activated kinase 1 (MAP3K7) binding protein 2)
- TBK1 (TANK binding kinase 1)
- TIRAP (TIR domain containing adaptor protein)
- TLR1 (toll like receptor 1)
- TLR2 (toll like receptor 2)
- TLR3 (toll like receptor 3)
- TLR4 (toll like receptor 4)
- TLR5 (toll like receptor 5)
- TLR6 (toll like receptor 6)
- TLR9 (toll like receptor 9)
- TRAF6 (TNF receptor associated factor 6)
